# Breast_Bieche04_27genes

Organism: Homo sapiens
Source: GeneSigDB
Tissue: Breast
Study organism: Human
Platform: RT-PCR
Source paper: PMID 15084249, Table21

Table 2. Target genes tested; 27 xenobiotic-metabolizing target genes  the ESR1/ERalpha gene (coding for the ERalpha) and the MKI67 gene (coding for the proliferation-related Ki-67 antigen) The 27 target genes tested in this study are presented in Table 2.

Genes (27):
ABCB1, ABCC1, ABCC11, COMT, CYP1A1, CYP1A2, CYP1B1, CYP2A6, CYP2B6, CYP2C9, CYP2D6, CYP2E1, CYP3A4, EPHX1, FMO1, FMO5, GSTM1, GSTM3, GSTP1, GSTT1, LPO, NAT1, NQO1, SULT1A1, SULT2A1,
SULT2B1, UGT1A1
